Organism: Homo sapiens
Source: miEAA, NPInter mature

microRNAs (18):
- hsa-miR-4253
- hsa-miR-2277-3p
- hsa-miR-877-3p
- hsa-miR-335-3p
- hsa-miR-211-5p
- hsa-miR-33a-3p
- hsa-miR-129-5p
- hsa-miR-450a-5p
- hsa-miR-1180-3p
- hsa-miR-22-3p
- hsa-miR-185-3p
- hsa-miR-4307
- hsa-miR-367-3p
- hsa-miR-218-2-3p
- hsa-miR-188-3p
- hsa-miR-204-5p
- hsa-miR-942-5p
- hsa-miR-218-1-3p

microRNA set: GTF3A
